Phenotype: excess pronucleus early emb
Species: Caenorhabditis elegans
Database: WormBase phenotype annotations
Description: There is either more than one maternal or paternal pronucleus in the inviable embryo.
Identifier: WBPhenotype:0001164
Parent terms: is a pronuclear number defective early emb; is a cell number increased
Child terms with annotated genes: excess maternal pronucleus early emb (44); excess paternal pronucleus variant centrosome early emb (2)

Genes whose perturbation gives this phenotype (2):
- dhc-1 (Dynein heavy chain, cytoplasmic): (RNAi) WBPaper00004901
- lis-1 (Lissencephaly-1 homolog): (RNAi) WBPaper00024358

Further genes annotated to more specific terms (45):
csg-7, ify-1, T10B5.3, csg-6, nud-1, sart-3, csg-2, dad-1, nxt-1, klp-16, zyg-11, cyb-1, cye-1, mesp-1, cdc-25.1, dmo-6, ndc-80, fars-1, klp-15, knl-3, csg-8, csg-1, cyb-2.1, ZK688.9, csg-4,
cin-4, mtr-4, rpa-1, cpsf-4, F33D11.10, puf-3, dyrb-1, syf-1, ima-2, lin-5, sds-22, mei-2, cyb-2.2, rnr-1, cul-2, top-2, mei-1, K06A5.2, aspm-1, ostd-1
